iModulon: pts KO iModulon
Species: Escherichia coli K-12 MG1655
Database: iModulonDB, dataset modulome
Function: ptsHI/crr KO and compensatory regulatory changes
Category: Carbon Metabolism
Method: independent component analysis of an RNA expression compendium
Expression variance explained: 0.05%

Member genes:
- cspC (b1823): stress protein, member of the CspA family [Transcription]
- ptsH (b2415): phosphocarrier protein HPr [Carbohydrate transport and metabolism]
- ptsI (b2416): PTS enzyme I [Carbohydrate transport and metabolism]
- crr (b2417): Enzyme IIA(Glc) [Carbohydrate transport and metabolism]
- mtlA (b3599): mannitol-specific PTS enzyme IICBA component [Carbohydrate transport and metabolism]
- mtlD (b3600): mannitol-1-phosphate 5-dehydrogenase [Carbohydrate transport and metabolism]
- mtlR (b3601): transcriptional repressor MtlR [Transcription]
